Organism: Danio rerio
Source: FishEnrichr library Phenotype GeneRIF
Set type: genes linked to the term through PubMed papers that mention both

Genes (10):
fn1a grk3 grk5 itga5 meox1 pax7a pax7b snai1b wwtr1 yap1

Set: muscle precursor cell
